# Trismus

Organism: Homo sapiens
Source: DisGeNET, all sources
Class: Disease or Syndrome

Score 0.3 or more (1):
BCHE

Score 0.1 to 0.3 (15):
EDNRA GBA1 HSPG2 LIFR MYH8 TPM2 CRLF1 SF3B4 PNKD PHGDH PSAT1 IRF2BPL PRRT2 SLC25A42 MYMK

Score below 0.1, mostly text-mined (2):
- CYP2C8 (cytochrome P450 family 2 subfamily C member 8)
- TGFB1 (transforming growth factor beta 1)

UMLS: C0041105
